chemical compound accumulation: decreased (chloride)
Saccharomyces cerevisiae S288C, Saccharomyces Genome Database phenotype annotations

Parent terms: is a chemical compound accumulation: decreased

Genes whose perturbation gives this phenotype (4):
- GEF1 (Gef1p): null, classical genetics PMID:18378800
- NHX1 (bifunctional K:H/Na:H antiporter NHX1): null, classical genetics PMID:18378800
- VMA1 (H(+)-transporting V1 sector ATPase subunit A): null, classical genetics PMID:18378800
- YHL008C (uncharacterized protein): null, classical genetics PMID:18378800
